# response to heat

Organism: Canis lupus familiaris
Source: Gene Ontology annotations
Aspect: biological process
Evidence codes: IBA biological aspect of ancestor; IEA electronic annotation; ISS sequence or structural similarity

Any process that results in a change in state or activity of a cell or an organism (in terms of movement, secretion, enzyme production, gene expression, etc.) as a result of a heat stimulus, a temperature stimulus above the optimal temperature for that organism.

Genes annotated directly (5):
- HSPB6 (heat shock protein family B (small) member 6): involved in, IBA; IEA
- HSPB2 (heat shock protein family B (small) member 2): involved in, IBA; IEA
- HSPB1 (heat shock protein family B (small) member 1): involved in, IEA; IBA
- CRYAA (crystallin alpha A): involved in, IBA; IEA
- CKM (creatine kinase, M-type): involved in, ISS

Genes annotated directly: involved in, IEA (12):
CRYAB, DNAJA1, DNAJA2, DNAJA3, DNAJA4, EIF2B5, GCLC, MAP2K7, MTOR, NMI, NOS1, SCN11A

Further genes annotated to more specific terms (26):
A0A8I3MH27, A0A8I3MNH1, A0A8I3MWT2, A0A8I3NHK3, A0A8I3PZH8, BAG3, CLPB, DAXX, DHX36, DNAJB1, FGF1, HIKESHI, HMOX1, HSBP1, HSBP1L1, HSP90AA1, HSP90AB1, IL1A, NUP160, PRKACA, SLU7, TCIM, TPR, TRPV1, TRPV4,
VCP

Identifier: GO:0009408
Parent terms: is a response to stress; is a response to temperature stimulus
Child terms with annotated genes: heat acclimation (3); cellular response to heat (27)
